PMC9640600-42003 2022 4169 MOESM5 ESM.xlsx-Sheet1-HPASMCs Unique In Double Hit But Not In BMPR2 BMPR2
Homo sapiens, Enrichr library Rummagene kinases

Study: PMC9640600
Set type: gene sets mined from supplementary tables of open-access papers
Resource: https://rummagene.com/

Genes (622):
EMP1, PDCD11, SFPQ, PTBP1, TBXA2R, MTOR, OGFOD1, DACT3, ITGA11, BCKDHA, HBA1, GNPAT, SUPV3L1, LRRC59, SLC35A2, SMIM29, FUBP3, NDRG1, TFDP3, CYP27A1, RPS28, EBNA1BP2, SGCG, TACC2, CHMP7,
EFNA3, GTF2IRD2, MBD2, SPNS1, MMRN2, PPP1R3C, DBI, NOL3, DDAH2, ITPR1, SNX4, LRRC8A, GBP3, CEACAM6, TET3, RHOC, PSG9, SRP19, GAB4, CEP350, ERMP1, SH3GL1, PRCC, CXCL3, PAM,
NSUN2, ANKRD37, TAPBP, ENTPD7, HBD, TSLIG3A, MNMIP1, CRISPLD2, HSD17B10, AGBL3, SMIM10, DDR1, AKIRIN1, RBMS1, KCNK1, LMNB2, TNFSF9, DIS3L, ZNF780B, HBA2, RRP15, PHGDH, EBP, NAGK, GBP1,
PSPC1, RHBDF1, RAB32, CCDC30, PLAAT3, SCARB1, HCFC1R1, ARMH4, KCNAB2, PER1, MARVELD1, POU2F2, PTGIS, H2AC19, COX11, VMA12, GLYR1, STBD1, COMT, MAMLD1, LETM1, HES1, HEXIM1, TRAPPC10, H1-0,
DNER, LCORL, ENY2, DTL, H2AC4, BID, CEACAM5, PATJ, ALDH6A1, MICB, HPS3, CACNA1A, CXCL1, KCNMA1, CCZ1B, GAB2, SMN2, TM2D2, ISYNA1, MOXD1, ARRDC3, EIF5A, POLE, GPX3, STMN3,
UTP18, SPOUT1, ACVR2B, UBE2E2, BST1, RNASEH1, ASPN, ARC, PLCD1, OPLAH, PCYOX1, SGPP1, YKT6, TIMM23, SAMD14, STARD7, IRF2BP2, MAOA, NAMPT, KPNA2, ICE2, XPNPEP2, KLF5, KLHDC3, B3GALT4,
ZNF780A, PDK1, MYBBP1A, PTGER3, GAL3ST4, STEAP2, SLC52A1, TCEAL1, HIF1AN, DUSP14, GLMP, MAFB, CCNG1, QPCT, CMKLR2, PTK7, CNNM2, MPC1, AK4P3, ABHD17B, ZNF668, MMP1, ANO3, EIF4EBP3, WDR18,
LEPR, GBP2, PELI3, NACAD, NOP56, CTPS1, GLS, ARHGAP23, FARSA, IFIT3, PITRM1, MAX, ERG28, EREG, SLC25A1, CLDN14, IL36B, NMB, ROBO4, LUZP2, SPATA7, NKX3-1, KDM4B, EIF4A2, SRSF2,
HSPA1B, CBX7, RNF126, ZNF703, PNRC2, SCRG1, SLC39A7, ADSS1, BAK1, BMS1, BNIP3L, SGMS1, SPRY4, SSPN, RRAGD, ABCA3, SPAG4, LYRM1, PDXDC1, CHCHD7, NPLOC4, NDNF, TNS3, CXCL2, MTA2,
SLC36A1, IL36RN, PMM2, PRELID1, CLSTN3, DARS1, S1PR1, PGM1, DHX9, AFF2, NUP35, SLC7A11, NARF, ZNF385A, RSPO3, CACNB1, RBPMS, NOL6, PLEKHM3, POLD4, EIF2B5, GATA2, ZNF277, CSF2, MPP2,
KRT19, IFIH1, SHC2, FTSJ3, SEC23IP, MXI1, KMT2E, AIMP2, MBOAT2, MIDN, MT2A, PDE4C, MFSD2A, INSYN2A, EPC1, WDR20, CDC14C, DHX30, SH3RF1, HBEGF, RELB, SMG6, GSTM2, H2AZ1, SEPTIN5,
CENPL, SLC25A42, ZMYND19, FXYD6P3, PFKFB4, ATP11C, GPI, PSAT1, ENO2, RHOJ, STRAP, KDM3A, PSG8, CTDSPL2, MNT, RAB3D, LAMP3, EIF6, NUDT3, BOP1, CD68, FRMD8P1, SLC52A2, NCDN, COL8A2,
SRA1, ITPR3, FRMD8, FNIP2, ERO1A, CA13, H6PD, GABBR2, EBF1, UACA, ANKRD12, DDX5, AK4, LENG9, PITHD1, ADPRH, PET100, ATP6V0D2, PAQR8, STXBP1, ARHGAP18, KRT18, DDX39A, ANKRD10, CEACAM1,
LTBP2, TRIM26, IRAK3, SLC38A12, KBTBD8, SULT1C2, KCNJ2, DDIT4, NADK, SLC1A5, CCDC127, WWTR1, SLC16A14, CCZ1, SLC43A3, PHF1, PPP1R3G, GABBR1, ZNF471, AGBL5, PYGB, CLIP3, ZNF292, TBCC, CHD1,
MTIF3, WDR46, HEXIM2, OGFRL1, SLC22A23, PECR, KIFC2, ATAD3C, TAPT1, CEP290, TM7SF2, VAC14, OAF, SAP30, FAM227B, COL1A2, PLIN2, ATAD3A, LRPAP1, SERPINB2, TMEM132B, SLC25A23, COPG1, ABCC2, SH3BP5L,
PSG6, RHBDF2, ADAMTS12, GRIN3B, SYNGR3, PLXNA2, MOK, SCN1B, COL1A1, TIMM50, CLUH, VEGFB, LAMC1, DNAJB11, SCARA3, PLEKHO1, AOX1, MAT2A, LUC7L, GM2A, ZNF420, FBXO33, TIMCC, BCLAF1, KIF20B,
MFAP4, NUP88, DBP, ITPA, SLC38A7, ABHD11, SRD5A3, DKK3, ADORA2A, FARSB, PSG4, EVA1A, MSX1, LRRC75B, PHF12, CCNG2, CRTC3, SV2A, MICA, ALYREF, RSPH3, CSRNP1, OPTN, SRPRB, SLC7A5,
ZNF395, ZNF740, LRP11, EMG1, DCC, TAF13, SLC20A1, POU6F1, ADAMTS18, TCAIM, IFRD2, INKA2, FBXO32, SMN1, TGM2, STX2, INTS7, SLC7A1, QSOX1, PCDH9, MANBA, BDKRB1, DDX1, CHSY3, RASA3,
ATAD3B, MTFP1, CDC14B, RIOX2, P3H1, PLCB1, SOX12, ALPK2, RECQL5, TGFB3, PSG1, INPP5A, BLCAP, SMIM10L2A, MLLT3, DKC1, RASA4, METTL22, COPS3, RBM3, H2BC5, SAR1A, ABCF3, SLC25A12, U2AF2,
EGR1, STARD4, MKNK2, SMARCD1, TIGAR, PIGV, MAK16, RGS4, ITGA3, TPP1, KCTD5, TIMM23B, COMMD5, HBB, BTBD8, BAMBI, EHD1, NPTX1, EPHB1, FBXW4, IFFO2, FXYD6, DNAJC9, AKAP8, TSPAN9,
ALG14, CPLANE1, IL21R, TOP1, R3HDM4, HK2, ZNF821, SAT2, DDX21, DPY19L3, H2AC8, POFUT4, XYLT1, FGF11, BECN1, HSD17B14, TMEM109, RASA4B, CEACAM7, KLF7, MT1X, GINS4, CLK1, PPP1R13B, ORAI3,
IL1A, PRPF31, ALDOC, PNPT1, C3, SULF2, FYCO1, EIF5AL1, AMOT, ERF, HSPA1A, DMKN, ASNS, PLAU, GAR1, TNFSF12, DUSP2, WDR31, MAP2, PSG3, NECTIN1, PSME4, PDK3, TENM3, CASKIN2,
PNP, WASF2, GPR146, NOP2, EEF1AKMT4, MECP2, TFDP1, GRB14, DLG4, HSD17B7, KDM4C, DUS3L, EPB41L1, MECR, CA12, EGLN1, SLC71A2, IL13RA2, TRIM69, AHNAK2, ST6GAL1, RAB8B, SEC63, SPON2, TSSC4,
TNFSF12-TNFSF13, PMPCA, BAZ1A, NMT2, EME2, PPIF, PARP14, ETV5, ADGRG1, CAPG, CD46, SNCA, ATR, EPOR, GBE1, SMIM10L2B, CDCP1, ARL10, SF3B1, RAB13, SEMA7A, FEN1, GAB1, PDXDC2P, FGF16,
TMEM233, SRSF8, H2AC18, XPO5, GTF2IRD2B, THEMIS2, ZBTB37, ATP13A2, RIN2, CFAP298, CSPG4, PLA2G15, PRP4K, CLEC2D, CACNG8, TFRC, ACE, ZNF316, PSG7, RASSF4, STIL, MACO1
